ITGB5 (Homo sapiens): relations recorded in curated interaction databases

ITGB5 interacts with ACE (IntAct) [PMID 22523556]; ACE2 (IntAct) [PMID 22523556]; ACOT7 (BioGRID) [PMID 35008187]; ADAM21 (IntAct/BioGRID) [PMID 28514442, 33961781]; ADAM30 (BioGRID) [PMID 33961781]; ADAM33 (IntAct/BioGRID) [PMID 28514442, 33961781]; ADAM9 (BioGRID/HPRD) [PMID 11162558, 16373656]; ADGRG2 (HPRD) [PMID 15174051]; ADRA1B (HPRD) [PMID 15174051]; AGA (HPRD) [PMID 15174051]; AHSG (HPRD) [PMID 15174051]; ALB (IntAct/BioGRID/HPRD) [PMID 15174051]; AMPD3 (HPRD) [PMID 15174051]; ANGPTL4 (IntAct) [PMID 21397862]; ANXA5 (BioGRID/HPRD) [PMID 12769841]; AP1M1 (HPRD) [PMID 15174051]; AP4E1 (HPRD) [PMID 15174051]; APOA1 (HPRD) [PMID 15174051]; APOA2 (HPRD) [PMID 15174051]; APOA4 (HPRD) [PMID 15174051]; APOC1 (HPRD) [PMID 15174051]; APOC2 (HPRD) [PMID 15174051]; APOC3 (HPRD) [PMID 15174051]; APOE (HPRD) [PMID 15174051]; APPBP2 (IntAct/BioGRID) [PMID 32296183].
ITGB5 interacts with ARF6 (BioGRID) [PMID 34079125]; ASIC4 (BioGRID) [PMID 33961781]; ATG16L1 (BioGRID) [PMID 37689310]; ATM (HPRD) [PMID 15174051]; ATP1B3 (IntAct/BioGRID) [PMID 26186194, 28514442]; BBC3 (HPRD) [PMID 15174051]; BCAR1 (HPRD) [PMID 11146654]; BCL2L13 (BioGRID) [PMID 31536960]; BCL6 (BioGRID) [PMID 35008187]; BRICD5 (BioGRID) [PMID 33961781]; BTNL2 (BioGRID) [PMID 33961781]; CABLES1 (HPRD) [PMID 15174051]; CALM1 (IntAct) [PMID 15156152]; CAMTA1 (HPRD) [PMID 15174051]; CANX (BioGRID) [PMID 35271311]; CCN1 (BioGRID/HPRD) [PMID 11287419]; CD1A (BioGRID) [PMID 33961781]; CD81 (IntAct) [PMID 32900848]; CDC45 (HPRD) [PMID 15174051]; CDCP1 (HPRD) [PMID 15174051]; CEACAM8 (BioGRID) [PMID 33961781]; CEP44 (HPRD) [PMID 15174051]; CFB (HPRD) [PMID 15174051]; CFD (HPRD) [PMID 15174051]; CFH (HPRD) [PMID 15174051].
ITGB5 interacts with CHKB (HPRD) [PMID 15174051]; CLCA2 (HPRD) [PMID 15174051]; CLDN4 (BioGRID) [PMID 36237976]; CLEC2B (BioGRID) [PMID 33961781]; CNOT1 (HPRD) [PMID 15174051]; CNTNAP3 (BioGRID) [PMID 33961781]; CRB1 (HPRD) [PMID 15174051]; CRK (HPRD) [PMID 11146654]; CROT (HPRD) [PMID 15174051]; CST1 (BioGRID) [PMID 36369321]; CST3 (HPRD) [PMID 15174051]; CTSL (HPRD) [PMID 15174051]; CUL3 (BioGRID) [PMID 35563538]; CUL9 (BioGRID) [PMID 31343991]; CYB5R3 (BioGRID) [PMID 31536960]; CYSRT1 (IntAct/BioGRID) [PMID 32296183]; DAB1 (HPRD) [PMID 12606711]; DAB2 (HPRD) [PMID 12606711]; DCC (IntAct) [PMID 21642953]; DCD (HPRD) [PMID 15174051]; DERL1 (HPRD) [PMID 15174051]; DGKG (HPRD) [PMID 15174051]; DICER1 (HPRD) [PMID 15174051]; DMD (HPRD) [PMID 15174051]; DOCK1 (HPRD) [PMID 11146654].
ITGB5 interacts with DOK1 (HPRD) [PMID 12606711]; ECEL1 (BioGRID) [PMID 33961781]; EDIL3 (IntAct/BioGRID) [PMID 26186194, 28514442, 33961781]; EFEMP2 (IntAct/BioGRID) [PMID 32296183]; EHMT2 (IntAct/BioGRID) [PMID 25416956]; EPHA2 (BioGRID) [PMID 23874206]; EPS8 (IntAct/HPRD) [PMID 12606711]; EWSR1 (BioGRID) [PMID 21988832]; F2 (HPRD) [PMID 15174051]; F7 (HPRD) [PMID 15174051]; FBXO2 (BioGRID) [PMID 33961781]; FBXO6 (BioGRID) [PMID 32409323]; FDFT1 (IntAct/BioGRID) [PMID 23414517]; FERMT2 (IntAct) [PMID 25448675]; FGA (HPRD) [PMID 15174051]; FHL2 (HPRD) [PMID 16355270]; FHL3 (IntAct/BioGRID) [PMID 32296183]; FLNA (HPRD) [PMID 16355270]; FN1 (BioGRID/HPRD) [PMID 15174051, 30451988]; FRMD5 (IntAct) [PMID 25448675]; GABBR1 (HPRD) [PMID 15174051]; GAPDH (IntAct/BioGRID) [PMID 23414517]; GARIN5B (HPRD) [PMID 15174051]; GCN1 (HPRD) [PMID 15174051]; GFAP (HPRD) [PMID 15174051].
ITGB5 interacts with GJC2 (HPRD) [PMID 15174051]; GOLGA2 (IntAct/BioGRID) [PMID 32296183]; GON4L (IntAct/BioGRID) [PMID 23414517]; GRAP2 (HPRD) [PMID 15174051]; GSN (HPRD) [PMID 15174051]; GXYLT1 (BioGRID) [PMID 33961781]; HNRNPL (BioGRID) [PMID 28611215]; HP (HPRD) [PMID 15174051]; HPX (HPRD) [PMID 15174051]; ICAM4 (HPRD) [PMID 11435317]; IGDCC4 (HPRD) [PMID 15174051]; IGHG1 (HPRD) [PMID 15174051]; IGKC (HPRD) [PMID 15174051]; IL12RB1 (BioGRID) [PMID 33961781]; IL32 (BIND) [PMID 15604093]; INSL5 (IntAct/BioGRID) [PMID 28514442]; ITGA2 (HPRD) [PMID 15174051]; ITGA3 (BioGRID) [PMID 16878156]; ITGA5 (BioGRID/HPRD) [PMID 7592829, 22470492]; ITGAV (BIND/IntAct/BioGRID/HPRD) [PMID 1694173, 7689573, 10537314, 11162558, 11287419, 11435317 and 5 more]; ITGB1 (HPRD) [PMID 11934885]; ITGB3 (BIND) [PMID 11884718]; ITGB3BP (BioGRID/HPRD) [PMID 10579726]; ITIH1 (HPRD) [PMID 15174051]; JARID2 (HPRD) [PMID 15174051].
ITGB5 interacts with KCNMA1 (HPRD) [PMID 15174051]; KLK15 (BioGRID) [PMID 33961781]; KLK3 (HPRD) [PMID 15174051]; KLK5 (IntAct/BioGRID) [PMID 26186194, 28514442, 33961781]; KLRC1 (BioGRID) [PMID 33961781]; KLRC3 (BioGRID) [PMID 33961781]; KRAS (BioGRID) [PMID 34079125]; KRT1 (HPRD) [PMID 15174051]; KRT10 (HPRD) [PMID 15174051]; KRT13 (HPRD) [PMID 15174051]; KRT14 (HPRD) [PMID 15174051]; KRT16 (HPRD) [PMID 15174051]; KRT31 (IntAct/BioGRID) [PMID 32296183]; KRT34 (IntAct/BioGRID) [PMID 32296183]; KRT40 (IntAct/BioGRID) [PMID 25416956]; KRT5 (HPRD) [PMID 15174051]; KRT6A (HPRD) [PMID 15174051]; KRT6B (HPRD) [PMID 15174051]; KRT9 (HPRD) [PMID 15174051]; KRTAP1-1 (IntAct/BioGRID) [PMID 32296183]; KRTAP1-3 (IntAct/BioGRID) [PMID 32296183]; KRTAP10-7 (IntAct/BioGRID) [PMID 32296183]; KRTAP10-8 (IntAct/BioGRID) [PMID 25416956, 32296183]; KRTAP10-9 (IntAct/BioGRID) [PMID 25416956, 32296183]; KRTAP3-2 (IntAct/BioGRID) [PMID 32296183].
ITGB5 interacts with KRTAP5-7 (IntAct/BioGRID) [PMID 32296183]; LAT (HPRD) [PMID 15174051]; LDB3 (HPRD) [PMID 15174051]; LGALS1 (BioGRID) [PMID 33961781]; LRRC4 (IntAct/BioGRID) [PMID 28514442]; LTBP1 (HPRD) [PMID 12358597]; LTBP3 (HPRD) [PMID 12358597]; LYPD1 (BioGRID) [PMID 33961781]; MFGE8 (IntAct/BioGRID) [PMID 26186194, 28514442, 33961781]; MIA2 (HPRD) [PMID 15174051]; MTDH (BioGRID) [PMID 22199357]; MTUS2 (IntAct/BioGRID) [PMID 25416956, 32296183]; MYBPC2 (IntAct/BioGRID) [PMID 23414517]; MYL4 (HPRD) [PMID 15174051]; MYO10 (BIND/IntAct/HPRD) [PMID 15156152, 21642953]; NBPF19 (BioGRID) [PMID 32296183]; NCOA3 (HPRD) [PMID 15174051]; NCOR1 (BIND) [PMID 11927607]; NLRC4 (HPRD) [PMID 15174051]; NOTCH2NLA (IntAct/BioGRID) [PMID 25416956, 32296183]; NOTCH2NLC (IntAct) [PMID 32296183]; NPHS1 (HPRD) [PMID 15174051]; NUMB (HPRD) [PMID 12606711]; OBSL1 (HPRD) [PMID 15174051]; OR2T6 (HPRD) [PMID 15174051].
ITGB5 interacts with OR3A2 (HPRD) [PMID 15174051]; OR8D2 (HPRD) [PMID 15174051]; P2RY2 (HPRD) [PMID 11331301]; PAK4 (BioGRID/HPRD) [PMID 12356872]; PALB2 (HPRD) [PMID 15174051]; PALLD (HPRD) [PMID 16355270]; PATE1 (BioGRID) [PMID 33961781]; PCDH1 (HPRD) [PMID 15174051]; PCED1B (HPRD) [PMID 15174051]; PDE4B (HPRD) [PMID 15174051]; PDIA3 (IntAct/BioGRID) [PMID 17170699]; PDZRN4 (HPRD) [PMID 15174051]; PEG3 (HPRD) [PMID 15174051]; PF4V1 (HPRD) [PMID 15174051]; PLA2G4F (HPRD) [PMID 15174051]; PLAG1 (HPRD) [PMID 15174051]; PLAUR (HPRD) [PMID 10537314]; PLP1 (BioGRID) [PMID 12196561]; POR (BioGRID) [PMID 31536960]; POU6F2 (HPRD) [PMID 15174051]; PPARD (BIND/BioGRID) [PMID 15604093]; PPBP (HPRD) [PMID 15174051]; PRG3 (IntAct/BioGRID) [PMID 28514442]; PRG4 (HPRD) [PMID 15174051]; PRKCE (HPRD) [PMID 11934885].
ITGB5 interacts with PRSS3 (HPRD) [PMID 15174051]; PRTN3 (BioGRID) [PMID 33961781]; PTK2 (BIND/BioGRID/HPRD) [PMID 11278329, 11927607, 15673687]; PXN (HPRD) [PMID 11278329]; QTRT2 (HPRD) [PMID 15174051]; RAB11A (BioGRID) [PMID 34079125, 37232246]; RAB25 (BioGRID) [PMID 37232246]; RAB2A (BioGRID) [PMID 34079125]; RAB4A (BioGRID) [PMID 37232246]; RAC1 (BioGRID) [PMID 31871319]; RAC2 (BioGRID) [PMID 31871319]; RACK1 (HPRD) [PMID 9442085]; RANBP2 (HPRD) [PMID 15174051]; RANBP3 (HPRD) [PMID 15174051]; RESF1 (HPRD) [PMID 15174051]; RHOB (BioGRID) [PMID 31871319]; RHOC (BioGRID) [PMID 31871319]; RHOJ (BioGRID) [PMID 31871319]; RLF (HPRD) [PMID 15174051]; RNF4 (BioGRID) [PMID 29180619]; RYR2 (HPRD) [PMID 15174051]; SACS (HPRD) [PMID 15174051]; SCAF1 (HPRD) [PMID 15174051]; SCN5A (HPRD) [PMID 15174051]; SEC61B (HPRD) [PMID 15174051].
ITGB5 interacts with SEC62 (BioGRID) [PMID 34079125]; SEMA6C (HPRD) [PMID 15174051]; SERPING1 (HPRD) [PMID 15174051]; SETX (HPRD) [PMID 15174051]; SGO2 (HPRD) [PMID 15174051]; SH3BP5 (HPRD) [PMID 15174051]; SLA2 (HPRD) [PMID 15174051]; SLC1A5 (HPRD) [PMID 15174051]; SLC25A13 (HPRD) [PMID 15174051]; SLC9A8 (HPRD) [PMID 15174051]; SNTA1 (BioGRID) [PMID 15123239]; SORBS3 (HPRD) [PMID 15174051]; SPAST (HPRD) [PMID 15174051]; SPATA31A7 (HPRD) [PMID 15174051]; SPP1 (BioGRID/HPRD) [PMID 7592829, 16005200]; SRSF9 (BioGRID) [PMID 21988832]; ST13 (HPRD) [PMID 15174051]; ST8SIA3 (IntAct/BioGRID) [PMID 28514442]; ST8SIA4 (IntAct/BioGRID) [PMID 28514442, 33961781]; ST8SIA5 (BioGRID) [PMID 33961781]; STAB2 (BioGRID) [PMID 22566688]; STX7 (BioGRID) [PMID 34079125]; TAF1 (IntAct/BioGRID) [PMID 23414517]; TGOLN2 (BioGRID) [PMID 35696571]; THBS4 (IntAct) [PMID 32567740].
ITGB5 interacts with THRAP3 (HPRD) [PMID 15174051]; TIAM1 (HPRD) [PMID 15174051]; TIMD4 (BioGRID) [PMID 30451988]; TLN1 (HPRD) [PMID 12606711]; TLN2 (IntAct/HPRD) [PMID 15174051, 25448675]; TMEM106A (BioGRID) [PMID 33961781]; TMEM115 (HPRD) [PMID 15174051]; TNS2 (IntAct/HPRD) [PMID 12606711]; TOP3B (BioGRID) [PMID 35748872]; TRAPPC11 (HPRD) [PMID 15174051]; TRAV20 (BioGRID) [PMID 33961781]; TRGV3 (BioGRID) [PMID 33961781]; TRIM55 (IntAct/BioGRID) [PMID 31391242]; TRIM63 (IntAct/BioGRID) [PMID 31391242]; TRIM67 (BioGRID) [PMID 36215168]; TSC22D1 (HPRD) [PMID 15174051]; TTN (IntAct/BioGRID/HPRD) [PMID 15174051, 23414517]; TTPAL (HPRD) [PMID 15174051]; TTR (HPRD) [PMID 15174051]; VDAC3 (BioGRID) [PMID 31536960]; VPS35 (IntAct) [PMID 24980502]; VTN (IntAct/BioGRID/HPRD) [PMID 1694173, 28514442, 33961781]; ZBTB17 (BioGRID/HPRD) [PMID 12356872]; ZNF232 (HPRD) [PMID 15174051]; ZNF292 (HPRD) [PMID 15174051].
ITGB5 interacts with ZNF655 (IntAct/BioGRID) [PMID 32296183]; ZRANB1 (BioGRID) [PMID 35944360].
ITGB5 is in a complex with ADAM9 (CORUM) [PMID 11162558]; CCN1 (CORUM) [PMID 11287419]; ICAM4 (CORUM) [PMID 11435317]; ITGAV (IntAct/CORUM) [PMID 1694173, 10537314, 11162558, 11287419, 11435317, 12297042 and 3 more]; PLAUR (CORUM) [PMID 10537314]; PTK2 (CORUM) [PMID 11278329, 12844492]; PXN (CORUM) [PMID 11278329]; SPP1 (CORUM) [PMID 16005200]; VTN (CORUM) [PMID 1694173].